Organism: Homo sapiens
Source: ChEA3 tissue library, urinary
Content: genes co-expressed with the factor in samples of this tissue

Co-expressed genes (300):
CYC1, ECI1, ENDOG, ATG4D, UCK1, TMEM115, DGCR6L, SLC25A11, EEFSEC, IPO13, MCAT, BSG, ECSIT, SLC25A5, TUFM, NDUFB7, AURKAIP1, HSD17B10, MRPL41, TSR3, NDUFV1, FBXW5, PXMP2, SSNA1, CHLSN,
POLR2E, MAF1, SDHB, SLC33A2, FBXL15, PTGES2, PRDX2, CDIPT, AGTRAP, SPR, ERI3, NAXE, ISOC2, CPTP, CCDC106, ATP6V0B, CISD3, NDUFB9, COA3, HACL2, SLC25A1, AIP, PRADC1, MRPS18A, COX8A,
NUDT8, ARAF, AKR7A2, MLF2, ACADS, SLC25A6, DNPH1, GPS1, GALK1, AGPAT2, AAMP, MRPL38, TMUB1, MRPL43, PREB, SLC35A4, GOT1, SLC25A10, TMEM141, TMEM203, ENKD1, TUSC2, PDF, ARL2, MLST8,
CDIP1, IDH3B, NDUFA8, ZNF358, PHB1, PDHA1, ANTKMT, COX6A1, TAF6L, ACOT7, TMED1, COX4I1, NDUFA13, IDH3G, GTPBP6, C1orf122, GPX4, MDH2, RNF187, NDUFS8, NAGLU, ASB13, ATP6V1F, STK16, ARF5,
RHBDD2, SHARPIN, BCKDHA, HDAC11, BAD, MACROD1, DDT, PNMA6A, COPS7A, MRPL24, B4GAT1, TMEM222, UBXN6, MPND, PTDSS2, GCDH, CHCHD10, TMEM129, NAPA, CLUH, RAB5C, LMAN2, PEX5, NENF, SDSL,
DCXR, KIAA2013, SNTA1, C16orf86, UQCR11, WDR18, PPP1CA, TUSC1, PMVK, CLPP, TMEM9, GPAA1, ZNF524, ESRRA, ZNF837, COX5B, GPR137, VEGFB, TECR, FAM50B, C8orf82, COMTD1, HTRA2, ECHS1, CMC4,
MZT2B, TBC1D13, APEH, SLC2A4RG, MRPL28, SDF4, MCRIP2, MCRS1, GRINA, ECH1, MSRB1, ATP5ME, SIRT3, ATP5MF, RPP25L, SELENOO, MRPL2, ATP5F1D, HDHD3, FLYWCH2, LTAP1, ARL8A, PTPA, FBXL9P, NDUFA11,
NUDT16L1, PEMT, MUL1, BCKDK, GAMT, DPM3, GUCD1, DOHH, UBAC1, CLPTM1, TMEM109, DNAJC11, PPP1R7, ZNF784, MYPOP, SDHAF1, FAM174C, GHITM, MTCH1, KEAP1, DNAJB2, NDUFB8, SPATA2L, TSR2, YIF1A,
WBP2, FAM234A, TMEM120A, GUK1, R3HCC1, MRPS18B, SCRN2, MRPL54, CENPS, LONP1, SEPHS2, ATP5MC1, CCDC22, ZGPAT, BRMS1, PEX10, MEPCE, TST, SURF1, GSS, GCAT, PCBD1, ULK3, GNB2, GNA11,
TXN2, TMEM177, TACO1, HSD17B8, SLC25A39, NFKBIL1, POLRMT, EDF1, TOM1, TPRN, STUB1, EIF3K, PIGQ, RNF208, HEXIM2, NDUFB10, YJU2, NEURL2, HAX1, NDUFS6, SLC25A23, FLOT1, MON1A, ELOB, SDR39U1,
RABGGTA, ABHD14B, SGTA, ABCF3, BORCS8-MEF2B, MRPS34, COPE, AGPAT1, RCC1L, SDHA, TMEM187, CIAO2B, ZER1, LSM10, ECI2, UBL4A, LHPP, FH, RPSAP70, SLC66A2, UBB, THAP7, TMEM161A, TIMM13, HSPBP1,
DYNC2I2, POMGNT2, PSMC3, ATP5F1B, NDUFB11, FUZ, POLD2, HINT2, UBL7, MRPS24, CHMP1A, PCCB, AMDHD2, ATP5IF1, B3GAT3, AK8, DDX54, STX10, NDUFS3, FDX2, MIR1199, MRPL49, TOLLIP, ALG12, FKBP8

Transcription factor: THAP4 (THAP domain containing 4)
